nucleus of diagonal band
Mus musculus, Alliance of Genome Resources curated wild-type expression

Identifier: EMAPA:35598
Synonyms: diagonal band nucleus
Parent terms: is a septal nucleus; part of medial septal complex
Child terms with annotated genes: vertical nucleus of diagonal band (1); horizontal nucleus of diagonal band (1)
Aspect: anatomical structure

Genes expressed here (22):
- Adam11 (a disintegrin and metallopeptidase domain 11): (TS28, RNA in situ) PMID:12088751
- Barhl2 (BarH like homeobox 2): (TS27, RNA in situ) PMID:14998930
- Bsg (basigin): (TS28, RNA in situ) PMID:9572580
- Chat (choline O-acetyltransferase): (TS28, immunohistochemistry) PMID:11588182
- Cygb (cytoglobin): (TS28, RNA in situ) PMID:16899760
- Epha5 (Eph receptor A5): (TS28, RNA in situ) PMID:9221918; (TS27, knock-in reporter) PMID:19326470; 1 more
- Fam3c (FAM3 metabolism regulating signaling molecule C): (TS28, immunohistochemistry) PMID:27256505
- Flt3 (FMS-like tyrosine kinase 3): (TS28, RNA in situ) PMID:7917833
- Gpr155 (G protein-coupled receptor 155): (TS28, RNA in situ) PMID:20537985
- Gpr26 (G protein-coupled receptor 26): (TS28, RNA in situ) PMID:17363172
- Hspb8 (heat shock protein family B (small) member 8): (TS28, RNA in situ) PMID:22213583
- Lingo1 (leucine rich repeat and Ig domain containing 1): (TS28, immunohistochemistry) PMID:18186492; (TS27, immunohistochemistry) PMID:18186492
- Lsamp (limbic system-associated membrane protein): (TS28, RNA in situ) PMID:9221918
- Msi2 (musashi RNA-binding protein 2): (TS28, immunohistochemistry) PMID:11588182
- Nrp2 (neuropilin 2): (TS27, RNA in situ) PMID:9331348
- Prmt8 (protein arginine N-methyltransferase 8): (TS28, RNA in situ) PMID:17512914
- Ptprd (protein tyrosine phosphatase receptor type D): (TS27, RNA in situ) PMID:27026654; (TS28, immunohistochemistry) PMID:27026654
- Rspo4 (R-spondin 4): (TS28, RNA in situ) PMID:37651925
- Scgn (secretagogin, EF-hand calcium binding protein): (TS27, immunohistochemistry) PMID:20529129
- Sfrp2 (secreted frizzled-related protein 2): (TS28, RNA in situ) PMID:11222670
- Slc17a5 (solute carrier family 17 (anion/sugar transporter), member 5): (TS28, immunohistochemistry) PMID:16023578
- Tbr1 (T-box brain transcription factor 1): (TS28, RNA in situ) PMID:7619531; (TS27, RNA in situ) PMID:7619531
